bilirubin transport (GO:0015723)
Homo sapiens, miEAA, GO Annotations indirect mature

microRNAs (1):
- hsa-miR-490-3p
